Relations of Homo sapiens IGBP1 in curated interaction databases, through Pathway Commons

IGBP1 interacts with AGO2 (BioGRID) [PMID 24778252]; AMBRA1 (BioGRID) [PMID 30166453]; APP (BioGRID) [PMID 21832049]; ARHGEF7 (BioGRID) [PMID 29555726]; ARL16 (BioGRID) [PMID 35844135]; ATP6V1F (BioGRID) [PMID 22939629]; CAMK2G (IntAct/BioGRID) [PMID 26496610]; CCNF (BioGRID) [PMID 36114006]; CCT2 (IntAct/BioGRID) [PMID 16085932, 26496610, 35271311]; CCT3 (IntAct/BioGRID) [PMID 16085932, 26496610]; CCT4 (IntAct/BioGRID) [PMID 16085932, 26496610, 35271311]; CCT5 (IntAct/BioGRID) [PMID 16085932, 26496610]; CCT6A (IntAct/BioGRID) [PMID 16085932, 26496610, 35271311]; CCT7 (IntAct/BioGRID) [PMID 16085932, 26496610, 33961781]; CCT8 (IntAct/BioGRID) [PMID 16085932, 26496610]; CDH1 (BioGRID) [PMID 25468996]; CFTR (IntAct) [PMID 36012204]; CKMT1A (BioGRID) [PMID 22939629]; CKMT1B (BioGRID) [PMID 22939629]; CLEC16A (BioGRID) [PMID 36538041]; CUL3 (BioGRID) [PMID 35563538]; CUL4B (BioGRID) [PMID 30945288]; DDOST (IntAct/BioGRID) [PMID 26496610]; DISC1 (IntAct) [PMID 31413325]; E2F1 (BIND) [PMID 12808131].
IGBP1 interacts with EEF1AKMT3 (BioGRID) [PMID 23349634]; EGLN3 (BioGRID) [PMID 26972000]; EP300 (IntAct/BioGRID) [PMID 21988832, 33742100]; EWSR1 (BioGRID) [PMID 24999758]; FBXO25 (BioGRID) [PMID 20473970]; FMR1 (IntAct) [PMID 31413325]; FOXO1 (BioGRID) [PMID 36964488]; GINS3 (BioGRID) [PMID 22939629]; GINS4 (BioGRID) [PMID 22939629]; GLO1 (BioGRID) [PMID 22939629]; H2BC10 (IntAct/BioGRID) [PMID 25281560]; H2BC4 (IntAct/BioGRID) [PMID 25281560]; H2BC6 (IntAct/BioGRID) [PMID 25281560]; H2BC7 (IntAct/BioGRID) [PMID 25281560]; H2BC8 (IntAct/BioGRID) [PMID 25281560]; HNF4A (BIND) [PMID 14988562]; HSPA1A (BioGRID) [PMID 32687490]; HSPA1B (BioGRID) [PMID 32687490]; HSPA7 (BioGRID) [PMID 32687490]; HSPB1 (IntAct/BioGRID) [PMID 25277244]; IPO7 (BioGRID) [PMID 22939629]; ITSN1 (BioGRID) [PMID 22939629]; KAT5 (IntAct) [PMID 32814053]; KBTBD4 (BioGRID) [PMID 33417871]; LGALS1 (BioGRID) [PMID 22939629].
IGBP1 interacts with LGALS3 (BioGRID) [PMID 22939629]; LIMD1 (BioGRID) [PMID 22939629]; LINC01257 (BioGRID) [PMID 21988832]; LMO3 (IntAct) [PMID 32814053]; MAPT (IntAct) [PMID 26269332]; MAX (BIND) [PMID 12808131]; MBD3 (BioGRID) [PMID 22939629]; MCFD2 (BioGRID) [PMID 22939629]; MEA1 (BioGRID) [PMID 22939629]; MED15 (BioGRID) [PMID 22939629]; MID1 (IntAct/BioGRID/HPRD) [PMID 11371618, 11685209, 11806752, 16434393, 20092282, 21454489 and 9 more]; MID2 (BioGRID/HPRD) [PMID 11685209, 11806752, 16434393, 33961781]; MIF (BioGRID) [PMID 22939629]; MUC16 (BioGRID) [PMID 22939629]; MYC (BIND) [PMID 12808131]; MYL12A (BioGRID) [PMID 22939629]; NAA40 (BioGRID) [PMID 33916271]; NAPRT (IntAct/BioGRID) [PMID 26496610]; NDRG1 (BioGRID) [PMID 22939629]; NEDD8 (BioGRID) [PMID 22939629]; NENF (BioGRID) [PMID 22939629]; NHEJ1 (IntAct/BioGRID) [PMID 26496610]; NOP9 (IntAct/BioGRID) [PMID 26496610]; NUBP2 (BioGRID) [PMID 22939629]; NUDC (BioGRID) [PMID 22939629].
IGBP1 interacts with NUDCD2 (BioGRID) [PMID 22939629]; NUMB (IntAct/BioGRID) [PMID 26496610]; OTUD5 (BioGRID) [PMID 22939629]; PABPC1 (BioGRID) [PMID 20544796]; PABPC4 (BioGRID) [PMID 22939629]; PAIP2 (BioGRID) [PMID 22939629]; PALLD (BioGRID) [PMID 22939629]; PCBP1 (BioGRID) [PMID 22939629]; PDCD6 (BioGRID) [PMID 22939629]; PDIA6 (BioGRID) [PMID 22939629]; PDLIM1 (BioGRID) [PMID 22939629]; PEBP1 (BioGRID) [PMID 22939629]; PFDN1 (BioGRID) [PMID 22939629]; PFDN2 (BioGRID) [PMID 22939629]; PFDN6 (BioGRID) [PMID 22939629]; PHLDA3 (IntAct) [PMID 17353931]; PHPT1 (BioGRID) [PMID 22939629]; PLIN3 (BioGRID) [PMID 22939629]; PML (BioGRID) [PMID 34795231]; POMP (BioGRID) [PMID 22939629]; PPIA (BioGRID) [PMID 22939629]; PPIL3 (BioGRID) [PMID 22939629]; PPP1R14B (BioGRID) [PMID 22939629]; PPP2CA (IntAct/BioGRID/HPRD) [PMID 9647778, 10441131, 11371618, 16085932, 18782753, 19156129 and 15 more]; PPP2CB (IntAct/BioGRID) [PMID 9647778, 18782753, 19156129, 26344197, 26496610, 27880917 and 2 more].
IGBP1 interacts with PPP4C (IntAct/BioGRID/HPRD) [PMID 9647778, 16085932, 16769727, 18614045, 18715871, 19156129 and 4 more]; PPP4R2 (BioGRID) [PMID 22939629]; PPP4R3A (BioGRID) [PMID 22939629]; PPP6C (IntAct/BioGRID/HPRD) [PMID 9647778, 16085932, 18186651, 24255178, 26496610, 27684187 and 4 more]; PRDX5 (BioGRID) [PMID 22939629]; PSRC1 (BioGRID) [PMID 22939629]; PTPA (BioGRID) [PMID 29555726]; PXN (BioGRID) [PMID 22939629]; PYGM (IntAct/BioGRID) [PMID 23414517]; RAC1 (BioGRID) [PMID 22939629]; RAD23B (BioGRID) [PMID 22939629]; RAD51 (IntAct/BioGRID) [PMID 26496610]; RBM12 (BioGRID) [PMID 22939629]; REXO5 (IntAct/BioGRID) [PMID 21988832]; RIGI (BioGRID) [PMID 32513696]; RNF214 (BioGRID) [PMID 22939629]; RPAP1 (BioGRID) [PMID 22939629]; RPLP1 (BioGRID) [PMID 22939629]; S100A11 (BioGRID) [PMID 22939629]; S100A13 (IntAct/BioGRID) [PMID 21988832]; S100A4 (BioGRID) [PMID 22939629]; S100P (BioGRID) [PMID 22939629]; SEC24A (BioGRID) [PMID 22939629]; SETDB1 (IntAct) [PMID 32814053]; SFN (BioGRID) [PMID 26344197].
IGBP1 interacts with SH3BGRL (BioGRID) [PMID 22939629]; SHOX (IntAct/BioGRID) [PMID 32296183]; SIN3A (BioGRID) [PMID 22939629]; SLC16A11 (IntAct) [PMID 28666119]; SMS (IntAct/BioGRID) [PMID 26496610]; SNRPF (BioGRID) [PMID 22939629]; SNX12 (BioGRID) [PMID 22939629]; SNX3 (BioGRID) [PMID 22939629]; SP100 (BioGRID) [PMID 22939629]; SRSF1 (BioGRID) [PMID 22939629]; SRXN1 (BioGRID) [PMID 22939629]; STAM (BioGRID) [PMID 22939629]; STAT1 (BioGRID) [PMID 19553685]; STAT6 (BioGRID) [PMID 22939629]; STIP1 (BioGRID) [PMID 22939629]; STMN2 (BioGRID) [PMID 22939629]; SUMO2 (BioGRID) [PMID 22939629]; TAGLN2 (BioGRID) [PMID 22939629]; TCP1 (IntAct/BioGRID) [PMID 16085932, 26496610]; TES (BioGRID) [PMID 22939629]; THADA (BioGRID) [PMID 22939629]; TIPARP (BioGRID) [PMID 35439318]; TIPRL (IntAct/BioGRID) [PMID 23892082, 26344197]; TKT (BioGRID) [PMID 22939629]; TLE3 (BioGRID) [PMID 22939629].
IGBP1 interacts with TOM1L2 (BioGRID) [PMID 22939629]; TYMS (BioGRID) [PMID 22939629]; UBE2B (BioGRID) [PMID 22939629]; UBE2D1 (BioGRID) [PMID 22939629]; UBE4B (BioGRID) [PMID 22939629]; UBQLN2 (BioGRID) [PMID 22939629, 33277362]; UBR5 (BioGRID) [PMID 20544796, 24145130]; UBXN1 (BioGRID) [PMID 22939629]; UNK (BioGRID) [PMID 22939629]; USP9X (BioGRID) [PMID 22939629]; VPS4B (BioGRID) [PMID 22939629]; YAP1 (BioGRID) [PMID 22939629]; YWHAG (IntAct) [PMID 32814053]; ZFYVE19 (BioGRID) [PMID 22939629].
IGBP1 is in a complex with MID1 (CORUM) [PMID 24484909]; PPP2CA (CORUM) [PMID 24484909].